Organism: Rattus norvegicus
Source: Rat Genome Database disease ontology annotations
Evidence codes: ISO sequence orthology

Genes annotated directly (1):
- Pnpla6 (patatin like domain 6, lysophospholipase): ISO from CTD PMID:23418070

Disease: sick building syndrome
An extrinsic allergic alveolitis that is characterized by a set of symptoms such as headache, fatigue, eye irritation, and breathing difficulties that affect workers in modern airtight office buildings. The disease is caused by indoor pollutants (as formaldehyde fumes, particulate matter, or microorganisms), and the symptoms tend to disappear when affected individuals leave the building.
Identifier: DOID:2710
Synonyms: sick house syndrome; sick house syndromes
Parent terms: is a syndrome; is a extrinsic allergic alveolitis; is a Environmental Illness
